# ZNF280D (zinc finger protein 280D)

Organism: Homo sapiens
Source: ChEA3 tissue library, circulatory
Content: genes co-expressed with the factor in samples of this tissue

Co-expressed genes (300):
CLN5, ZSCAN30, RPAP2, NOPCHAP1, CCDC122, ZNF37A, UBN2, INTU, NEDD4, MIPOL1, CFAP69, ZNF471, EFHC1, KPNA5, BLOC1S6, TMEM45A, ZNF480, NXNL2, CCDC171, FRK, ORC4, MBD5, FGF13, BAZ2B, WDPCP,
FAM241A, POU5F2, KIAA1328, ZBTB37, TRAPPC3L, ATP10B, NUDT16L2P, POLR1HASP, PUS7L, KANSL1L, SHPRH, ATP9B, DDHD1, TAC4, PRDM5, CYP46A1, TPH2, POTEC, ZNF233, PGBD2, EYS, SOX5, HTN1, STK33, ODF2L,
BMS1P1, RP11-749H20.3, ZNF670-ZNF695, SPATA6L, FAM228B, UTS2B, TIGD1, CCDC144A, TEX9, ZDHHC15, MTRFR, CYSLTR1, EPPIN, MAGI2, FTO, KLF8, CCDC125, AP002962.1, ABO, RP11-504P24.3, ZBTB44, EFCAB13, PURA, RCOR3, LECT2,
TMEM212, SMAD2, CCDC144BP, SFT2D2, ZC3H11D, FSIP2, TBC1D8B, RP11-1023L17.1, SHISA9, SPTLC3, TEX35, ASB4, PCDHA4, N4BP2L2, CCDC169, RP11-33B1.1, STK3, MORC4, PHC3, FCRL5, AP3B2, CAPS2, TMEM182, ERVW-1, TMC2,
ARID1B, PARP15, ZNF546, FBXO15, SPATA6, LNPEP, IGFL4, PPIP5K2, KCNV1, SZT2, OPHN1, ANKRD36BP2, CYP4F11, GALR1, ABCC9, ANKLE1, ZNF264, MKLN1, LHFPL5, RP11-646I6.3, ZNF37BP, ASTN2, SCART1, AL023806.1, ATAD2B,
USF3, GRIA1, ATF7IP, SPEF2, AC024560.3, UNC80, DPY19L2P2, PPM1A, EFCAB6, ZNF441, PTAR1, ZNF529, XRCC2, ZNF638, CHD9, CYB5R4, NHLRC2, HELB, LINC02898, FAM47E, CDKL5, ZNF44, ZNF445, AKR1B15, CPLANE1,
DELEC1, ACSM2A, ZNF154, SYCP1, ZNF780B, VNN3P, CCDC30, CARINH, SERPINA10, RP11-124L9.2, ZNF678, INO80D, ZNF91, DNM3, TTC34, ZFP14, B3GAT1, SRD5A1, KIAA0825, TBL1XR1, DYNAP, FBXL4, ADAM32, HECTD2, KMT2C,
AGO3, MYO9A, CTD-2554C21.2, ADAMTSL3, RP11-124L9.1, KIAA2012, SSBP2, ARID2, ZEB2, GOLGA8N, PFN1P2, CFLAR, GAB1, CC2D2B, CCDC148, TRDMT1, ZDHHC17, RP5-1021I20.4, RP11-453N18.1, ZNF506, ADH4, RUFY3, ZNF680, SHC4, ZBTB20,
GOLGA2P5, APOL4, PCCA, RP11-308D16.2, ARHGEF9, PIAS1, OLA1P3, RNPC3, FNTA, ZMYM6, ANKRD10, USP33, RP11-536C10.3, MGAT4C, DIP2C-AS1, MON2, VPS13B, RABGAP1L, DICER1, POU2F1, RDH16, LCLAT1, SLC35A3, MTCYBP32, ZNF347,
GLIPR1L2, RP11-47I22.4, TPRXL, GPATCH2L, RP11-455G16.1, C4BPB, LASP1NB, RP11-9J18.1, ARHGEF6, MTND5P26, LRRTM2, ZNF224, DMTF1, ZNF562, SYT15, MTND4P32, BCLAF3, RP11-153M7.3, GUCY1A2, LRIG2, KLRD1, GADL1, FBXO25, ZNF780A, S100PBP,
AC008072.1, ZNF708, ZNF736, B4GALNT2, GATAD1, MTO1, ALG10B, VPS13C, STARD9, GS1-165B14.2, PTEN, SMIM8, CYB5R5, ZNF283, JAK2, ESR1, AC073333.1, RP11-641C17.4, SNX13, NUFIP2, GPR155, TET1, L2HGDH, SMAD4, RASEF,
SREK1, BRWD1, AL354822.1, PLEKHA5, EFCAB3, MUC20, TBC1D32, ZNF439, MLYCD, ZNF235, PGM5P2, TAOK1, AC069063.2, LRCH3, TAS2R13, A2M, CTD-2311M21.2, CHP2, FER, IQCF3, PPP2R2B, UGT1A7, CNTLN, FAM151B, CCDC90B
